# mitochondrial outer membrane (GO:0005741)

Organism: Saccharomyces cerevisiae
Source: YeastEnrichr library GO Cellular Component 2018
Set type: genes annotated to a Gene Ontology cellular component

Genes (80):
TOM20, GSF2, SEN34, CBR1, MDM10, MDM12, ZEO1, UBX2, FIS1, ERG27, TOM70, YPT31, YJU3, UGO1, FAA1, RDL1, TSC10, CAF4, YGR266W, CHO1, SAM50, RHO1, MCR1, TOM5, YPT32,
TAZ1, MCY1, PTH2, FMP52, MDV1, GTT1, TCD1, UIP4, GEM1, SAM37, TOM22, VPS21, MIM1, AYR1, FUN14, TOM7, POR1, CPT1, MSP1, FZO1, SEC4, DPM1, ERG9, BNA4, NCP1,
POR2, UBP16, STE24, PIS1, YPT7, DNM1, TOM71, PDH1, NCA2, TOM40, YSC83, OM45, EHT1, IML2, VPS1, SAC1, ERG6, TCD2, MDM34, PIL1, SEN2, SCM4, ALO1, MMR1, SAM35,
LSP1, MMM1, SEN54, MCP1, HFD1
